Gene list: KEGG_MEDICUS_REFERENCE_TRANSPORT_OF_CALCIUM_P2RX
Species: Homo sapiens
Database: MSigDB 2026.2.Hs, KEGG MEDICUS pathways
Description: Pathway Definition from KEGG: ATP -> P2RX -> Ca2+. Transport of calcium, P2RX. Pathway ID: N01909. Pathway type: Reference. Pathway class: nt06544 Neuroactive ligand signaling.
Exact source: N01909

Members (6):
P2RX1 P2RX2 P2RX3 P2RX4 P2RX5 P2RX6
